PMC6466794-13075 2019 1862 MOESM1 ESM.docx-0-Up-regulated Genes 2-Fold
Homo sapiens, Enrichr library Rummagene signatures

Study: PMC6466794
Set type: gene sets mined from supplementary tables of open-access papers
Resource: https://rummagene.com/

Labelled up (59):
- ABCC3 (ATP binding cassette subfamily C member 3)
- ACTN1 (actinin alpha 1)
- AKT2 (AKT serine/threonine kinase 2)
- ARHGDIA (Rho GDP dissociation inhibitor alpha)
- ATP6V0C (ATPase H+ transporting V0 subunit c)
- C3 (complement C3)
- CAPNS1 (calpain small subunit 1)
- CD74 (CD74 molecule)
- CDKN1C (cyclin dependent kinase inhibitor 1C)
- CFL1 (cofilin 1)
- CLPTM1 (CLPTM1 regulator of GABA type A receptor forward trafficking)
- CLU (clusterin)
- CSNK1G2 (casein kinase 1 gamma 2)
- EHBP1L1 (EH domain binding protein 1 like 1)
- EMP3 (epithelial membrane protein 3 (MAM blood group))
- FAXDC2 (fatty acid hydroxylase domain containing 2)
- FLNA (filamin A)
- G0S2 (G0/G1 switch 2)
- GNAI2 (G protein subunit alpha i2)
- HNRNPUL1 (heterogeneous nuclear ribonucleoprotein U like 1)
- ICAM1 (intercellular adhesion molecule 1)
- IL2RG (interleukin 2 receptor subunit gamma)
- IRF5 (interferon regulatory factor 5)
- ITGA2B (integrin subunit alpha 2b)
- KLF13 (KLF transcription factor 13)
- KLF3 (KLF transcription factor 3)
- MAP4K2 (mitogen-activated protein kinase kinase kinase kinase 2)
- MAZ (MYC associated zinc finger protein)
- MGLL (monoglyceride lipase)
- MPIG6B (megakaryocyte and platelet inhibitory receptor G6b)
- MYL9 (myosin light chain 9)
- MYO1G (myosin IG)
- NRGN (neurogranin)
- PER1 (period circadian regulator 1)
- PFN1 (profilin 1)
- PKN1 (protein kinase N1)
- PLK3 (polo like kinase 3)
- PLXNB2 (plexin B2)
- PNPLA6 (patatin like domain 6, lysophospholipase)
- POU2F2 (POU class 2 homeobox 2)
- PPP1R12C (protein phosphatase 1 regulatory subunit 12C)
- RFLNB (refilin B)
- RHOG (ras homolog family member G)
- RUNX3 (RUNX family transcription factor 3)
- SERPINA1 (serpin family A member 1)
- SH3BGRL3 (SH3 domain binding glutamate rich protein like 3)
- SPATA20 (spermatogenesis associated 20)
- SPI1 (Spi-1 proto-oncogene)
- SPTAN1 (spectrin alpha, non-erythrocytic 1)
- TAGLN (transgelin)
- TCF7L2 (transcription factor 7 like 2)
- TLE5 (TLE family member 5, transcriptional modulator)
- TMEM158 (transmembrane protein 158)
- TNFAIP3 (TNF alpha induced protein 3)
- TP53I11 (tumor protein p53 inducible protein 11)
- TRIM41 (tripartite motif containing 41)
- TTC38 (tetratricopeptide repeat domain 38)
- TUBB2A (tubulin beta 2A class IIa)
- UBA1 (ubiquitin like modifier activating enzyme 1)
